Set: Jaw Keratocyst
Species: Homo sapiens
Database: Enrichr library DisGeNET
Set type: genes associated with a disease
Resource: https://www.disgenet.org

Genes (10):
CCND1, GLI1, BCL2, MMP13, PTCH1, MMP8, GLI2, TP53, PCNA, MMP1
